Organism: Homo sapiens
Source: miEAA, GO Annotations indirect mature

microRNAs (69):
- hsa-miR-1273c
- hsa-miR-1306-3p
- hsa-miR-1909-3p
- hsa-miR-196a-3p
- hsa-miR-214-3p
- hsa-miR-214-5p
- hsa-miR-25-3p
- hsa-miR-3187-3p
- hsa-miR-32-5p
- hsa-miR-331-3p
- hsa-miR-335-5p
- hsa-miR-34a-3p
- hsa-miR-3617-3p
- hsa-miR-3619-5p
- hsa-miR-363-3p
- hsa-miR-3663-3p
- hsa-miR-3663-5p
- hsa-miR-367-3p
- hsa-miR-378a-5p
- hsa-miR-383-3p
- hsa-miR-4280
- hsa-miR-4282
- hsa-miR-4291
- hsa-miR-4325
- hsa-miR-4435
- hsa-miR-4486
- hsa-miR-4503
- hsa-miR-4649-5p
- hsa-miR-4668-5p
- hsa-miR-4693-3p
- hsa-miR-4701-5p
- hsa-miR-4709-5p
- hsa-miR-4755-3p
- hsa-miR-508-5p
- hsa-miR-515-5p
- hsa-miR-519d-5p
- hsa-miR-519e-5p
- hsa-miR-548s
- hsa-miR-5584-5p
- hsa-miR-5695
- hsa-miR-588
- hsa-miR-6124
- hsa-miR-6131
- hsa-miR-6132
- hsa-miR-6165
- hsa-miR-6512-3p
- hsa-miR-6513-3p
- hsa-miR-6514-3p
- hsa-miR-661
- hsa-miR-6720-5p
- hsa-miR-6722-3p
- hsa-miR-6729-5p
- hsa-miR-6788-3p
- hsa-miR-6790-3p
- hsa-miR-6811-3p
- hsa-miR-6821-3p
- hsa-miR-6836-5p
- hsa-miR-6843-3p
- hsa-miR-6847-3p
- hsa-miR-6848-3p
- hsa-miR-761
- hsa-miR-766-3p
- hsa-miR-7703
- hsa-miR-7977
- hsa-miR-873-5p
- hsa-miR-922
- hsa-miR-92a-3p
- hsa-miR-92b-3p
- hsa-miR-939-3p

microRNA set: 4-alpha-hydroxytetrahydrobiopterin dehydratase activity (GO:0008124)
